Organism: Xenopus laevis
Source: Gene Ontology annotations
Aspect: biological process
Evidence codes: ISA sequence alignment

Genes annotated directly (1):
- fgf9.S (fibroblast growth factor 9 S homeolog): acts upstream of or within, ISA PMID:16219985

Further genes annotated to more specific terms (4):
map3k20.L sall1.L sall1.S sall4.L

GO term: embryonic limb morphogenesis
The process, occurring in the embryo, by which the anatomical structures of the limb are generated and organized. A limb is an appendage of an animal used for locomotion or grasping.
Identifier: GO:0030326
Parent terms: is a limb morphogenesis; is a embryonic appendage morphogenesis
Child terms with annotated genes: embryonic digit morphogenesis (4)
